immunodeficiency 43
Rattus norvegicus, Rat Genome Database disease ontology annotations

A primary immunodeficiency disease characterized by recurrent infections, reduced serum concentrations of immunoglobulin G and albumin due to rapid degradation of these proteins, abnormal renal or liver function, and excessive gastrointestinal protein that has material basis in homozygous or compound heterozygous mutation in B2M on chromosome 15q21.1.

Identifier: DOID:0111981
Synonyms: B2M deficiency; BETA-2-MICROGLOBULIN DEFICIENCY; hypercatabolic hypoproteinemia; IMD43
Parent terms: is a autosomal recessive disease; is a primary immunodeficiency disease; is a inherited metabolic disorder
Evidence codes: ISO sequence orthology

Genes annotated directly (1):
- B2m (beta-2 microglobulin): ISO from CTD; ISO from OMIM; ISO from ClinVar PMID:16199547
